Organism: Gallus gallus
Source: Gene Ontology annotations
Aspect: molecular function
Evidence codes: IEA electronic annotation

Genes annotated directly: enables, IEA (5):
- CHIA (chitinase, acidic)
- CHIA-M31 (chitinase-M31, acidic)
- CHID1 (chitinase domain containing 1)
- CTBS (chitobiase)
- FCN3 (ficolin 3)

GO term: chitin binding
Binding to chitin, a linear polysaccharide consisting of beta-(1->4)-linked N-acetyl-D-glucosamine residues.
Identifier: GO:0008061
Parent terms: is a carbohydrate derivative binding
